# Microinvasive carcinoma

Organism: Homo sapiens
Source: DisGeNET, all sources
Class: Neoplastic Process

Score below 0.1, mostly text-mined (10):
- FHIT (fragile histidine triad diadenosine triphosphatase)
- FAS (Fas cell surface death receptor)
- ERBB2 (erb-b2 receptor tyrosine kinase 2)
- ESR1 (estrogen receptor 1)
- MKI67 (marker of proliferation Ki-67)
- PGR (progesterone receptor)
- TP53 (tumor protein p53)
- VEGFA (vascular endothelial growth factor A)
- NRP2 (neuropilin 2)
- MIB1 (MIB E3 ubiquitin protein ligase 1)

UMLS: C0442871
